Disease: antithrombin III deficiency
Species: Rattus norvegicus
Database: Alliance of Genome Resources disease annotations
Description: A thrombophilia that is characterized by the tendency to form clots in the veins.
Identifier: DOID:3755
Synonyms: antithrombin 3 deficiencies; Antithrombin 3 Deficiency; ANTITHROMBIN DEFICIENCY; Antithrombin III Deficiencies; AT3D; AT III deficiency
Parent terms: is a autosomal dominant disease; is a autosomal recessive disease; is a thrombophilia; is a blood protein disease; is a Inherited Blood Coagulation Disease
Evidence codes: IEA electronic annotation

Associated genes (1):
- Serpinc1 (serpin family C member 1): implicated via orthology, IEA based on SERPINC1 (Hsa); IEA based on SERPINC1 (Hsa), Serpinc1 (Mmu)
